KANSL1
Homo sapiens, miEAA, miRTarBase mature

microRNAs (108):
- hsa-miR-149-3p
- hsa-miR-7106-5p
- hsa-miR-4755-5p
- hsa-miR-17-5p
- hsa-miR-4700-3p
- hsa-miR-7111-3p
- hsa-miR-521
- hsa-miR-211-5p
- hsa-miR-130b-3p
- hsa-miR-127-5p
- hsa-miR-5088-3p
- hsa-miR-548j-3p
- hsa-miR-7855-5p
- hsa-miR-6780a-5p
- hsa-miR-365a-3p
- hsa-miR-4753-3p
- hsa-miR-660-3p
- hsa-miR-548aq-3p
- hsa-miR-487a-3p
- hsa-miR-548g-3p
- hsa-miR-6769b-3p
- hsa-miR-6825-5p
- hsa-miR-4742-3p
- hsa-miR-365b-3p
- hsa-miR-4723-3p
- hsa-miR-623
- hsa-miR-548ac
- hsa-miR-204-5p
- hsa-miR-539-3p
- hsa-miR-384
- hsa-miR-548ah-3p
- hsa-miR-3606-5p
- hsa-miR-921
- hsa-miR-627-5p
- hsa-miR-148a-3p
- hsa-miR-3174
- hsa-miR-548f-3p
- hsa-miR-4756-3p
- hsa-miR-3606-3p
- hsa-miR-23b-3p
- hsa-miR-548av-3p
- hsa-miR-130b-5p
- hsa-miR-1287-3p
- hsa-miR-1322
- hsa-miR-6508-5p
- hsa-miR-4789-5p
- hsa-miR-924
- hsa-miR-548am-3p
- hsa-miR-3685
- hsa-miR-6871-5p
- hsa-miR-1272
- hsa-miR-6817-3p
- hsa-miR-6806-3p
- hsa-miR-6883-5p
- hsa-miR-3183
- hsa-miR-4768-3p
- hsa-miR-5571-3p
- hsa-miR-5006-3p
- hsa-miR-4282
- hsa-miR-548h-3p
- hsa-miR-6870-3p
- hsa-miR-548d-3p
- hsa-miR-548aj-3p
- hsa-miR-3928-5p
- hsa-miR-548ar-3p
- hsa-miR-6732-5p
- hsa-miR-4524b-3p
- hsa-miR-485-3p
- hsa-miR-6873-3p
- hsa-miR-106b-5p
- hsa-miR-7110-3p
- hsa-miR-449b-3p
- hsa-miR-1273h-5p
- hsa-miR-3974
- hsa-miR-4528
- hsa-miR-3689c
- hsa-miR-548z
- hsa-miR-548bb-3p
- hsa-miR-3689b-3p
- hsa-miR-5585-3p
- hsa-miR-4762-3p
- hsa-miR-4524a-3p
- hsa-miR-548a-3p
- hsa-miR-4664-3p
- hsa-miR-192-3p
- hsa-miR-7975
- hsa-miR-3689a-3p
- hsa-miR-154-3p
- hsa-miR-149-5p
- hsa-miR-5683
- hsa-miR-4728-5p
- hsa-miR-513a-3p
- hsa-miR-6799-5p
- hsa-miR-1180-3p
- hsa-miR-548x-3p
- hsa-miR-548ae-3p
- hsa-miR-8067
- hsa-miR-6779-5p
- hsa-miR-6785-5p
- hsa-miR-6835-5p
- hsa-miR-155-5p
- hsa-miR-555
- hsa-miR-548az-3p
- hsa-miR-548e-3p
- hsa-miR-6881-5p
- hsa-miR-30b-3p
- hsa-miR-5193
- hsa-miR-513c-3p
